# Blepharophimosis

Organism: Homo sapiens
Source: Harmonizome dataset DisGeNET Gene-Disease Associations
Set type: disease
Association: gene-disease associations curated from genetic association studies
Measurement: genetic association by data aggregation from genome-wide association and other genetic association studies

Genes (111):
MUSK, SETD5, LHCGR, ANK1, STRA6, HNF1B, ATP6V1A, CRKL, RFC2, ATR, SOX9, MECP2, PHF6, KMT2A, DGCR2, THOC6, TP63, UBE3B, DNMT3A, LIMK1, STAC3, SALL1, SMARCA2, COLEC10, ABCC9,
PYCR1, ALB, SMOC1, WDR35, BCOR, SLC6A17, BRPF1, MED25, COLEC11, DGCR6, MCTP2, MOGS, FAT4, ARID2, ZMPSTE24, DCHS1, ERCC6, ELN, FOXL2, HUWE1, PIEZO2, TRA, SMAD4, OXA1L, ZIC4,
BAZ1B, PIK3CB, BRCA1, KCNJ2, HHAT, PAX3, GPKOW, SCARF2, FOXP1, TXNL4A, TLK2, MYH3, FOXG1, KANSL1, MLXIPL, AICDA, KRAS, GATAD2B, RECQL4, HSPG2, UROD, TBL2, SMO, BCR, ESS2,
KIFBP, MASP1, LIG4, MYCN, OSR2, SOX14, TBX1, SEPTIN9, MED12, GJA1, GTF2IRD1, ERCC1, CLIP2, TBX20, KAT6B, RAB18, ADNP, TBX15, COL25A1, MAFB, NFIB, LMNA, CUL4B, TUBB, SLC2A10,
GTF2I, DGCR8, ERF, RBMX, GPC6, ORC1, MAPK1, CHN1, NSUN2, ARID1B, DACT1

Link: https://www.disgenet.org/browser/0/1/0/C0796094
